Ubn1
Mus musculus, miEAA, miRTarBase mature

microRNAs (3):
mmu-miR-24-3p, mmu-miR-26a-5p, mmu-miR-340-5p
